microRNA set: N6-(1,2-dicarboxyethyl)AMP AMP-lyase (fumarate-forming) activity (GO:0004018)
Species: Mus musculus
Database: miEAA, GO Annotations indirect mature

microRNAs (7):
mmu-miR-3085-3p mmu-miR-653-5p mmu-miR-3110-5p mmu-miR-149-5p mmu-miR-3064-5p mmu-miR-1896 mmu-miR-5125
